Organism: Homo sapiens
Source: miEAA, miRTarBase mature

microRNAs (1):
- hsa-miR-376a-5p

microRNA set: ZNF513
